# carbon-nitrogen ligase activity, with glutamine as amido-N-donor

Organism: Canis lupus familiaris
Source: Gene Ontology annotations
Aspect: molecular function
Evidence codes: IEA electronic annotation

Catalysis of the transfer of the amide nitrogen of glutamine to a substrate. Usually composed of two subunits or domains, one that first hydrolyzes glutamine, and then transfers the resulting ammonia to the second subunit (or domain), where it acts as a source of nitrogen.

Genes annotated directly (2):
- GATB (glutamyl-tRNA amidotransferase subunit B): enables, IEA
- QRSL1 (glutaminyl-tRNA amidotransferase subunit QRSL1): enables, IEA

Further genes annotated to more specific terms (7):
- ASNS (asparagine synthetase (glutamine-hydrolyzing))
- CAD (carbamoyl-phosphate synthetase 2, aspartate transcarbamylase, and dihydroorotase)
- CPS1 (carbamoyl-phosphate synthase 1)
- GATC (glutamyl-tRNA amidotransferase subunit C)
- GMPS (guanine monophosphate synthase)
- NADSYN1 (NAD synthetase 1)
- PFAS (phosphoribosylformylglycinamidine synthase)

Identifier: GO:0016884
Parent terms: is a ligase activity, forming carbon-nitrogen bonds
Child terms with annotated genes: GMP synthase (glutamine-hydrolyzing) activity (1); NAD+ synthase (glutamine-hydrolyzing) activity (1); asparagine synthase (glutamine-hydrolyzing) activity (1); carbamoyl-phosphate synthase (glutamine-hydrolyzing) activity (2); phosphoribosylformylglycinamidine synthase activity (1); glutaminyl-tRNA synthase (glutamine-hydrolyzing) activity (3)
